miRNA catabolic process
Mus musculus, Gene Ontology annotations

The chemical reactions and pathways resulting in the breakdown of miRNA, microRNA, a class of single-stranded RNA molecules of about 21-23 nucleotides in length, which regulates gene expression.

Identifier: GO:0010587
Synonyms: microRNA catabolic process
Parent terms: is a RNA catabolic process; is a miRNA metabolic process
Child terms with annotated genes: target-directed miRNA degradation (5)
Aspect: biological process
Evidence codes: IBA biological aspect of ancestor; IDA direct assay; IEA electronic annotation; IMP mutant phenotype; ISO sequence orthology; ISS sequence or structural similarity

Genes annotated directly (8):
- Parn (poly(A)-specific ribonuclease (deadenylation nuclease)): involved in, ISS; ISO
- Dis3l2 (DIS3 like 3'-5' exoribonuclease 2): involved in, IMP PMID:23594738; IDA PMID:25119025; IBA; IEA; 1 more
- Tent4b (terminal nucleotidyltransferase 4B): involved in, ISS; ISO
- Lin28a (lin-28 homolog A): involved in, IMP PMID:18292307; IMP PMID:18604195; IDA (has input RNAcentral:URS00004AFF8D_10090) PMID:21962509; IEA; 1 more
- Snd1 (staphylococcal nuclease and tudor domain containing 1): involved in, IEA; ISO
- Lin28b (lin-28 homolog B): involved in, ISS; IEA; ISO
- Tut4 (terminal uridylyl transferase 4): involved in, ISS; ISO
- Zc3h12a (zinc finger CCCH type containing 12A): involved in, ISS; IEA; ISO

Further genes annotated to more specific terms (5):
Elob Elobl Eloc Tent2 Zswim8
